# regulation of cellular localization (GO:0060341)

Organism: Drosophila melanogaster
Source: FlyEnrichr library GO Biological Process GeneRIF
Set type: genes linked to the term through PubMed papers that mention both

Genes (9):
Apc2, brat, cno, fra, Nbr, numb, pon, Rap1, shg
